Gene set: Human rhinovirus B5 1B
Species: Homo sapiens
Database: Enrichr library Virus-Host PPI P-HIPSTer 2020
Set type: human proteins that interact, or are predicted to interact, with a virus or viral protein
Resource: http://phipster.org/

Genes (43):
APP, BRCA1, C1S, C2, C4BPA, CD101, CD46, CD55, CD8A, CFB, CFH, CFHR4, CFHR5, CSMD3, CSNK2A1, ELAVL1, FN1, GRB2, ICAM1, IGSF3, LAMA2, MASP2, NPM1, RB1, RBL1,
RBL2, SELP, SEZ6L, SEZ6L2, SFN, SRC, STAT1, STAT3, SUSD4, SVEP1, TIMD4, VCAM1, YWHAB, YWHAE, YWHAG, YWHAH, YWHAQ, YWHAZ
